# negative regulation of TOR signaling (GO:0032007)

Organism: Mus musculus
Source: miEAA, GO Annotations indirect mature

microRNAs (72):
mmu-miR-466f-3p mmu-miR-26a-5p mmu-miR-344-3p mmu-miR-34a-5p mmu-miR-324-3p mmu-miR-29b-3p mmu-miR-466m-3p mmu-miR-101a-3p mmu-miR-150-5p mmu-miR-466i-5p mmu-miR-146b-5p mmu-miR-17-3p mmu-miR-1192 mmu-miR-106a-5p mmu-miR-466o-3p mmu-miR-291b-3p mmu-miR-3065-5p mmu-miR-199a-5p mmu-miR-5101 mmu-miR-362-3p mmu-miR-495-3p mmu-miR-217-5p mmu-miR-20b-5p mmu-miR-27b-3p mmu-miR-433-3p
mmu-miR-31-5p mmu-miR-142a-3p mmu-miR-3089-5p mmu-let-7b-5p mmu-miR-466l-5p mmu-miR-875-5p mmu-miR-210-3p mmu-miR-155-5p mmu-miR-335-5p mmu-miR-144-3p mmu-miR-5127 mmu-miR-195a-5p mmu-miR-211-5p mmu-miR-546 mmu-miR-101b-3p mmu-miR-466q mmu-miR-669f-3p mmu-miR-1199-5p mmu-miR-335-3p mmu-miR-200a-3p mmu-miR-204-5p mmu-miR-30e-5p mmu-miR-466k mmu-miR-532-3p mmu-miR-350-3p
mmu-miR-7b-5p mmu-miR-124-3p mmu-miR-467f mmu-miR-466d-5p mmu-miR-149-5p mmu-miR-709 mmu-miR-107-3p mmu-miR-669c-3p mmu-miR-181a-5p mmu-miR-96-5p mmu-miR-205-5p mmu-miR-692 mmu-miR-22-3p mmu-miR-1195 mmu-miR-451a mmu-miR-1958 mmu-miR-138-5p mmu-miR-221-3p mmu-miR-129-5p mmu-miR-329-3p mmu-miR-340-5p mmu-miR-9-5p
